GO term: mitotic nuclear membrane reassembly
Species: Bos taurus
Database: Gene Ontology annotations
Description: The mitotic cell cycle process involving ESCRTIII that results in reformation of the nuclear envelope after mitotic nuclear division. In organisms undergoing closed mitosis this involves resealing or 'repair' of the nuclear envelope in the nuclear bridge.
Identifier: GO:0007084
Parent terms: is a nuclear membrane reassembly; is a mitotic nuclear membrane organization
Aspect: biological process
Evidence codes: IBA biological aspect of ancestor; ISS sequence or structural similarity

Genes annotated directly (3):
- BANF1 (barrier to autointegration nuclear assembly factor 1): involved in, ISS
- ANKLE2 (ankyrin repeat and LEM domain containing 2): involved in, IBA
- REEP4 (receptor accessory protein 4): involved in, ISS
